phosphatidylglycerophosphatase activity
Escherichia coli K-12, Gene Ontology annotations

Catalysis of the reaction: phosphatidylglycerophosphate + H2O = phosphatidylglycerol + phosphate.

Identifier: GO:0008962
Parent terms: is a phosphatase activity
Aspect: molecular function
Evidence codes: IBA biological aspect of ancestor; IDA direct assay; IEA electronic annotation; IGI genetic interaction; IMP mutant phenotype

Genes annotated directly (3):
- pgpA (phosphatidylglycerophosphatase A): enables, IGI with UniProtKB:P38812 PMID:20485265; IMP PMID:21148555; IDA PMID:2846510; IMP PMID:6296050; 2 more
- pgpB (phosphatidylglycerophosphatase B): enables, IMP PMID:6296050; IEA
- pgpC (phosphatidylglycerophosphatase C): enables, IMP PMID:21148555; IEA
